Organism: Aspergillus nidulans FGSC A4
Source: Gene Ontology annotations
Aspect: molecular function
Evidence codes: IBA biological aspect of ancestor; IEA electronic annotation

Genes annotated directly (4):
- zrfA (high-affinity Zn(2+) transporter ZRT1): enables, IEA
- ANIA_05347 (metal cation transporter MSC2): enables, IBA; IEA
- ANIA_01076 (Zn(2+) transporter ZRG17): enables, IBA; IEA
- zrfB (low-affinity Zn(2+) transporter ZRT2): enables, IEA

Genes annotated directly: enables, IBA (6):
ANIA_01795 ANIA_07673 ANIA_10203 ANIA_10876 zrfC zrfD

GO term: zinc ion transmembrane transporter activity
Enables the transfer of zinc (Zn) ions from one side of a membrane to the other.
Identifier: GO:0005385
Parent terms: is a transition metal ion transmembrane transporter activity
Child terms with annotated genes: high-affinity zinc transmembrane transporter activity (1); low-affinity zinc ion transmembrane transporter activity (1)
